Malignant Hypertension
Homo sapiens, Enrichr library DisGeNET

Set type: genes associated with a disease
Resource: https://www.disgenet.org

Genes (12):
ABCB6, ADM, CFH, AGT, REN, CYP17A1, HLA-A, ADAMTS13, MAT2B, CD46, ACE, TXNRD3
